# midgut development

Organism: Mus musculus
Source: Gene Ontology annotations
Aspect: biological process
Evidence codes: IEA electronic annotation; IMP mutant phenotype; ISO sequence orthology

The process whose specific outcome is the progression of the midgut over time, from its formation to the mature structure. The midgut is the middle part of the alimentary canal from the stomach, or entrance of the bile duct, to, or including, the large intestine.

Genes annotated directly (3):
- Wnt5a (WNT family member 5A): acts upstream of or within, IMP (results in development of midgut) PMID:19100728
- Smo (smoothened, frizzled class receptor): involved in, IMP PMID:11517919
- Foxf1 (forkhead box F1): involved in, IEA; ISO

Genes annotated directly: involved in, IEA (6):
- Reg1 (regenerating islet-derived 1)
- Aldh1a2 (aldehyde dehydrogenase family 1, subfamily A2)
- Ass1 (argininosuccinate synthetase 1)
- Cps1 (carbamoyl-phosphate synthetase 1)
- Hmgcs2 (3-hydroxy-3-methylglutaryl-Coenzyme A synthase 2)
- Otc (ornithine transcarbamylase)

Further genes annotated to more specific terms (2):
Ednrb, Foxl1

Identifier: GO:0007494
Parent terms: is a digestive tract development
Child terms with annotated genes: visceral mesoderm-endoderm interaction involved in midgut development (1); posterior midgut development (1)
